# Elevated 8-dehydrocholesterol

Organism: Homo sapiens
Source: Human Phenotype Ontology gene annotations

Genes with this phenotype in their diseases (2):
- EBP (EBP cholestenol delta-isomerase): MEND syndrome (ORPHA:401973, very frequent); X-linked chondrodysplasia punctata 2 (OMIM:302960)
- NSDHL (NAD(P) dependent 3-beta-hydroxysteroid dehydrogenase NSDHL): CHILD syndrome (OMIM:308050, occasional)

Identifier: HP:0003462
Parent terms: is a Abnormal circulating cholesterol concentration
